Organism: Xenopus laevis
Source: Alliance of Genome Resources disease annotations
Evidence codes: IEA electronic annotation

Associated genes (2):
- syne1.S (spectrin repeat containing, nuclear envelope 1 S homeolog): implicated via orthology, IEA based on SYNE1 (Hsa)
- syne1.L (spectrin repeat containing, nuclear envelope 1 L homeolog): implicated via orthology, IEA based on SYNE1 (Hsa)

Disease: autosomal dominant Emery-Dreifuss muscular dystrophy 4
An Emery-Dreifuss muscular dystrophy that has material basis in an autosomal dominant mutation of the SYNE1 gene on chromosome 6q25.2.
Identifier: DOID:0070249
Synonyms: EDMD4; Emery-Dreifuss muscular dystrophy 4; Emery-Dreifuss muscular dystrophy 4 with variable features
Parent terms: is a autosomal dominant disease; is a Emery-Dreifuss muscular dystrophy
